HAND1
Homo sapiens, Harmonizome dataset Pathway Commons Protein-Protein Interactions

heart and neural crest derivatives expressed 1. The protein encoded by this gene belongs to the basic helix-loop-helix family of transcription factors. This gene product is one of two closely related family members, the HAND proteins, which are asymmetrically expressed in the developing ventricular chambers and play an essential role in cardiac morphogenesis. Working in a complementary fashion, they function in the formation of the right ventricle and aortic arch arteries, implicating them as mediators of congenital heart disease. In addition, it has been suggested that this transcription factor may be required for early trophoblast differentiation. [provided by RefSeq, Jul 2008] (NCBI Entrez Gene Database, 9421)

Link: http://www.ncbi.nlm.nih.gov/gene/9421
Set type: interacting protein
Association: protein-protein associations from low-throughput or high-throughput protein-protein interaction data
Measurement: association by data aggregation

Genes (12):
HEYL, HEY2, PRKACA, HAND2, PRKCA, SRA1, MYOD1, TCF3, TCF12, FHL2, ACHE, PPP2R5D
